penciclovir
Homo sapiens, DSigDB

Evidence: PubChem bioassay activity

Targets (1):
- TDP1 (tyrosyl-DNA phosphodiesterase 1): Potency 0.6684 uM; Potency 1.6789 uM
